Pavo muticus: curated Gene Ontology annotations
Source: UniProt-GOA
Evidence codes: ISS sequence or structural similarity

basement membrane (cellular component, GO:0005604)
- Q6JM14 (Prion/Doppel protein beta-ribbon domain-containing protein): located in, ISS (part of obsolete neuromuscular junction; part of latissimus dorsi muscle)

mitochondrial inner membrane (cellular component, GO:0005743)
- MT-CYB (Cytochrome b): located in, ISS

synaptic cleft (cellular component, GO:0043083)
- Q6JM14: located in, ISS (part of obsolete neuromuscular junction; part of latissimus dorsi muscle)
